protein deacetylation
Gallus gallus, Gene Ontology annotations

The removal of an acetyl group from a protein amino acid. An acetyl group is CH3CO-, derived from acetic [ethanoic] acid.

Identifier: GO:0006476
Synonyms: protein amino acid deacetylation
Parent terms: is a protein deacylation
Aspect: biological process
Evidence codes: ISS sequence or structural similarity

Shown not to apply (1):
- SIRT5 (sirtuin 5): involved in, ISS
